Organism: Xenopus tropicalis
Source: Alliance of Genome Resources disease annotations
Evidence codes: IEA electronic annotation

Associated genes (1):
- tsen15 (tRNA splicing endonuclease subunit 15): implicated via orthology, IEA based on TSEN15 (Hsa)

Disease: pontocerebellar hypoplasia type 2F
A pontocerebellar hypoplasia type 2 characterized by progressive microcephaly and variable neurologic signs and symptoms that has material basis in homozygous or compound heterozygous mutation in the TSEN15 gene on chromosome 1q25.3.
Identifier: DOID:0112329
Synonyms: PCH2F
Parent terms: is a autosomal recessive disease; is a pontocerebellar hypoplasia type 2
